Organism: Rattus norvegicus
Source: Rat Genome Database disease ontology annotations
Evidence codes: ISO sequence orthology

Genes annotated directly (1):
- Rtel1 (regulator of telomere elongation helicase 1): susceptibility, ISO PMID:30462709

Disease: mixed glioma
Identifier: DOID:5076
Synonyms: mixed gliomas; mixed neuroglial tumor
Parent terms: is a high grade glioma
